Organism: Homo sapiens
Source: ChEA3 tissue library, colon
Content: genes co-expressed with the factor in samples of this tissue

Co-expressed genes (300):
TMUB1, ISOC2, BAD, SCAND1, PICK1, METTL26, CPTP, CCDC61, ZDHHC12, TIMM13, MRPL2, TP53I13, MRPL41, TELO2, MRPL23, CIAO3, AURKAIP1, BABAM1, SLC25A10, SLC75A1, ECSIT, URM1, C8orf82, EIF3K, DOHH,
MED16, TUSC2, NDUFS3, LYPLA2, SLC25A11, NDUFB11, NDUFA11, TRABD, DUSP23, PIAS4, B3GAT3, TRMT2A, NUDT16L1, SCAF1, ZNF784, CYBA, SF3B5, NFKBIB, UQCC3, ANTKMT, DGCR6L, DDX49, DPM2, DDT, EXOSC5,
MCRIP2, ZFPL1, SSNA1, MRPS12, MRPL12, ZNF672, JOSD2, PMF1, DPM3, TPGS1, POLR2E, YIPF2, NME3, GPR137, NDUFB10, MCAT, E4F1, SGSM3, TBCB, MTG1, MZT2B, TRPT1, RPS28, RABEP2, STK11IP,
MRPL34, PWWP2B, RPP25L, ARAF, PAM16, TMEM160, PPDPF, NDUFV1, CHCHD1, ABCB8, SERTAD3, WDR18, H2AJ, FIZ1, FBXO46, CHLSN, COPS9, NT5C, UBL4A, AJM1, PIH1D1, CTDP1, TIMM17B, STXBP2, SPHK2,
SPSB3, BRMS1, ATP5MC1, TSSC4, SSH3, DNPH1, UBE2J2, CIAO2B, TRAPPC6A, ZFYVE19, IDH3G, SURF1, CHMP6, ZBTB17, NDUFA13, SDHAF1, UQCRQ, CBLC, GTF3C5, ZNF593, SLC61A1, TUBGCP2, RIN1, RPUSD1, PSMD8,
MPDU1, SNORC, MACROD1, NDUFAB1, ABHD11, DCAF15, MRPL43, HAUS7, CLPTM1, MED25, CARD19, COPE, ZNF775, NDUFA3, SURF6, EIF4EBP3, PLEKHJ1, MRPL11, SMDT1, COA4, REXO4, NELFE, TARBP2, RAD23A, CCDC12,
PYM1, RFXANK, PFN1, BORCS8-MEF2B, FLYWCH2, MIEN1, PPP1R16A, BCAT2, MRPS34, DNAJC4, PPP4C, MIIP, ZNF282, SNU13, SNAPC2, RANBP3, BBLN, NAPA, PRR5, PRKAR1B, TMEM223, COX5B, TRAPPC14, EMC6, PRPF19,
MAP1LC3A, SLC35H1, MUS81, NDUFB8, CPSF4, CISD3, POLR2I, DYNC2I2, AP2S1, COMTD1, DDX56, NDUFS5, CCS, PIK3R2, TIMM10, SLC10A3, UBL7, GPATCH3, MIR1199, PGLS, WASH3P, PYCARD, STK16, BLOC1S1, DHRS4L2,
SELENOH, RABGGTA, NDUFA10, FKBP2, STOML2, RANGRF, TBC1D10A, KRTCAP3, GMPPA, STUB1, HPCAL1, DUS3L, SNX8, PRXL2B, MTLN, YIF1A, ADRM1, STX5, MAEA, NHP2, PHPT1, DEDD2, NDUFA1, FLAD1, DRAP1,
SPATA2L, NTHL1, ZFAND2B, GPANK1, ATP5MF, LRRC26, KRT8, REEP4, SIRT7, PGAP2, JMJD7, CRACR2B, PIN1, TSTD1, TOR2A, AKT1S1, DHX16, UBL5, FBXL15, GLI4, COA3, SLC35A4, DHRS4, COX14, HSD17B8,
UQCRH, PTRHD1, NUDT22, KDELR1, PRCC, USF1, BRK1, UBXN11, ZBTB45, COMMD7, NDUFA8, PRRG2, ABHD14B, NR1H2, MED22, RNF25, NPRL2, HMOX2, MRPL21, KXD1, ACOT8, NDUFB4, ARRDC1, SHARPIN, CHCHD2,
PEX16, MLST8, UBALD1, GHDC, RUSC1, YDJC, MAPKAPK3, FCGRT, TIMM8B, NFKBIL1, GSS, WDR83OS, MAP1S, ATG4D, ATP5MC2, PTGES2, NAPRT, C6orf136, TMEM183A, TRIR, DDA1, RPLP1, RNASEK, RNASEH2C, CENPM

Transcription factor: ZNF787 (zinc finger protein 787)
